Organism: Mus musculus
Source: miEAA, GO Annotations indirect mature

microRNAs (1):
- mmu-miR-3076-5p

microRNA set: secretory dimeric IgA immunoglobulin complex (GO:0071752)
